alkaline pH resistance: decreased (sodium hydroxide)
Saccharomyces cerevisiae S288C, Saccharomyces Genome Database phenotype annotations

Parent terms: is a alkaline pH resistance: decreased

Genes whose perturbation gives this phenotype (1):
- YDC1 (alkaline dihydroceramidase): overexpression, classical genetics PMID:18500447
